Relations of Homo sapiens SH3BGR in MSigDB transcription factor motif sets, through Pathway Commons

SH3BGR has its expression controlled by ATF3; HMGA1; LEF1; SRF.